Organism: Homo sapiens
Source: Enrichr library Tabula Sapiens
Set type: marker genes of a cell type
Resource: https://tabula-sapiens-portal.ds.czbiohub.org/

Genes (100):
- ACTA2 (actin alpha 2, smooth muscle)
- ACTG1 (actin gamma 1)
- APOE (apolipoprotein E)
- B2M (beta-2-microglobulin)
- C11orf96 (chromosome 11 open reading frame 96)
- CALD1 (caldesmon 1)
- CCL19 (C-C motif chemokine ligand 19)
- CCL21 (C-C motif chemokine ligand 21)
- CD63 (CD63 molecule)
- EEF1A1 (eukaryotic translation elongation factor 1 alpha 1)
- FAU (FAU ubiquitin like and ribosomal protein S30 fusion)
- FOS (Fos proto-oncogene, AP-1 transcription factor subunit)
- FTH1 (ferritin heavy chain 1)
- GAPDH (glyceraldehyde-3-phosphate dehydrogenase)
- H3-3B (H3.3 histone B)
- IER3 (immediate early response 3)
- IFITM2 (interferon induced transmembrane protein 2)
- IFITM3 (interferon induced transmembrane protein 3)
- IGFBP7 (insulin like growth factor binding protein 7)
- JUN (Jun proto-oncogene, AP-1 transcription factor subunit)
- JUND (JunD proto-oncogene, AP-1 transcription factor subunit)
- LGALS1 (galectin 1)
- MT-ATP6 (mitochondrially encoded ATP synthase 6)
- MT-CO1 (mitochondrially encoded cytochrome c oxidase I)
- MT-CO2 (mitochondrially encoded cytochrome c oxidase II)
- MT-CO3 (mitochondrially encoded cytochrome c oxidase III)
- MT-CYB (mitochondrially encoded cytochrome b)
- MT-ND1 (mitochondrially encoded NADH dehydrogenase 1)
- MT-ND2 (mitochondrially encoded NADH dehydrogenase 2)
- MT-ND3 (mitochondrially encoded NADH dehydrogenase 3)
- MT-ND4 (mitochondrially encoded NADH dehydrogenase 4)
- MT2A (metallothionein 2A)
- MYL6 (myosin light chain 6)
- MYL9 (myosin light chain 9)
- NFKBIA (NFKB inhibitor alpha)
- PTMA (prothymosin alpha)
- RPL10A (ribosomal protein L10a)
- RPL11 (ribosomal protein L11)
- RPL12 (ribosomal protein L12)
- RPL13A (ribosomal protein L13a)
- RPL14 (ribosomal protein L14)
- RPL15 (ribosomal protein L15)
- RPL18 (ribosomal protein L18)
- RPL18A (ribosomal protein L18a)
- RPL19 (ribosomal protein L19)
- RPL21 (ribosomal protein L21)
- RPL23A (ribosomal protein L23a)
- RPL26 (ribosomal protein L26)
- RPL28 (ribosomal protein L28)
- RPL29 (ribosomal protein L29)
- RPL3 (ribosomal protein L3)
- RPL30 (ribosomal protein L30)
- RPL32 (ribosomal protein L32)
- RPL34 (ribosomal protein L34)
- RPL35 (ribosomal protein L35)
- RPL35A (ribosomal protein L35a)
- RPL36 (ribosomal protein L36)
- RPL37 (ribosomal protein L37)
- RPL37A (ribosomal protein L37a)
- RPL39 (ribosomal protein L39)
- RPL41 (ribosomal protein L41)
- RPL5 (ribosomal protein L5)
- RPL6 (ribosomal protein L6)
- RPL7A (ribosomal protein L7a)
- RPL8 (ribosomal protein L8)
- RPL9 (ribosomal protein L9)
- RPLP0 (ribosomal protein lateral stalk subunit P0)
- RPLP1 (ribosomal protein lateral stalk subunit P1)
- RPLP2 (ribosomal protein lateral stalk subunit P2)
- RPS13 (ribosomal protein S13)
- RPS14 (ribosomal protein S14)
- RPS15 (ribosomal protein S15)
- RPS15A (ribosomal protein S15a)
- RPS16 (ribosomal protein S16)
- RPS18 (ribosomal protein S18)
- RPS19 (ribosomal protein S19)
- RPS2 (ribosomal protein S2)
- RPS23 (ribosomal protein S23)
- RPS24 (ribosomal protein S24)
- RPS25 (ribosomal protein S25)
- RPS27 (ribosomal protein S27)
- RPS27A (ribosomal protein S27a)
- RPS28 (ribosomal protein S28)
- RPS29 (ribosomal protein S29)
- RPS3 (ribosomal protein S3)
- RPS3A (ribosomal protein S3A)
- RPS4X (ribosomal protein S4 X-linked)
- RPS5 (ribosomal protein S5)
- RPS6 (ribosomal protein S6)
- RPS7 (ribosomal protein S7)
- RPS8 (ribosomal protein S8)
- RPS9 (ribosomal protein S9)
- S100A6 (S100 calcium binding protein A6)
- TAGLN (transgelin)
- TIMP1 (TIMP metallopeptidase inhibitor 1)
- TMSB10 (thymosin beta 10)
- TMSB4X (thymosin beta 4 X-linked)
- TPT1 (tumor protein, translationally-controlled 1)
- VIM (vimentin)
- ZFP36 (ZFP36 zinc finger CCCH-type)

Gene list: Trachea-smooth Muscle Cell
